Disease: Bile Duct Neoplasms
Species: Rattus norvegicus
Database: Rat Genome Database disease ontology annotations
Description: Tumors or cancer of the BILE DUCTS.
Identifier: DOID:9002936
Synonyms: bile duct neoplasm
Parent terms: is a biliary tract benign neoplasm; is a bile duct disease
Child terms with annotated genes: bile duct cancer (2349); common bile duct neoplasm (8); bile duct adenoma (1)
Further genes annotated only to more specific terms: 2340
Evidence codes: ISO sequence orthology

Genes annotated directly (11):
- Mgmt (O-6-methylguanine-DNA methyltransferase): severity, ISO PMID:11986189
- Il6 (interleukin 6): disease progression, ISO PMID:17617204
- Muc4 (mucin 4, cell surface associated): disease progression, ISO PMID:16857800
- Ncam1 (neural cell adhesion molecule 1): ISO PMID:9851639 | disease progression, ISO PMID:8501910
- Muc16 (mucin 16, cell surface associated): ISO PMID:1657243
- Runx3 (RUNX family transcription factor 3): ISO PMID:15471559
- Met (MET proto-oncogene, receptor tyrosine kinase): ISO PMID:15892172
- Egfr (epidermal growth factor receptor): ISO from CTD PMID:17341899
- Fscn1 (fascin actin-bundling protein 1): disease progression, ISO PMID:17419223
- Asph (aspartate-beta-hydroxylase): ISO PMID:16673309
- Mki67 (marker of proliferation Ki-67): disease progression, ISO PMID:9869516
